Organism: Schizosaccharomyces pombe
Source: Gene Ontology annotations
Aspect: biological process
Evidence codes: IGI genetic interaction

Genes annotated directly (1):
- cdc2 (cyclin-dependent protein kinase Cdk1/Cdc2): involved in, IGI with orc1 PMID:12186947

GO term: response to mitotic DNA integrity checkpoint signaling
A process that occurs in response to signals generated as a result of mitotic DNA integrity checkpoint signaling.
Identifier: GO:1990820
Synonyms: response to signal involved in mitotic DNA integrity checkpoint
Parent terms: is a response to DNA integrity checkpoint signaling; is a response to mitotic cell cycle checkpoint signaling
